# DN3 thymocyte differentiation (GO:1904156)

Organism: Homo sapiens
Source: miEAA, GO Annotations indirect mature

microRNAs (51):
hsa-miR-3666, hsa-miR-4708-5p, hsa-miR-130a-3p, hsa-miR-3135b, hsa-miR-1307-3p, hsa-miR-4770, hsa-miR-500b-3p, hsa-miR-3652, hsa-miR-8082, hsa-miR-4534, hsa-miR-130b-3p, hsa-miR-4295, hsa-miR-143-3p, hsa-miR-150-3p, hsa-miR-504-3p, hsa-miR-5197-5p, hsa-miR-3124-3p, hsa-miR-454-3p, hsa-miR-4749-3p, hsa-miR-106a-3p, hsa-miR-1289, hsa-miR-3928-5p, hsa-miR-150-5p, hsa-miR-4315, hsa-miR-8055,
hsa-miR-4294, hsa-miR-127-5p, hsa-miR-4635, hsa-miR-183-5p, hsa-miR-4430, hsa-miR-122-5p, hsa-miR-6514-5p, hsa-miR-129-5p, hsa-miR-4638-5p, hsa-miR-4539, hsa-miR-5579-3p, hsa-miR-301b-3p, hsa-miR-1245a, hsa-miR-4790-5p, hsa-miR-564, hsa-miR-6088, hsa-miR-640, hsa-miR-4309, hsa-miR-6879-3p, hsa-miR-7843-3p, hsa-miR-3198, hsa-miR-8079, hsa-miR-301a-3p, hsa-miR-518a-3p, hsa-miR-26b-5p,
hsa-miR-6806-3p
